# serum response element binding (GO:0010736)

Organism: Rattus norvegicus
Source: miEAA, GO Annotations indirect mature

microRNAs (1):
- rno-miR-133a-5p
